Organism: Homo sapiens
Source: Harmonizome dataset HMDB Metabolites of Enzymes
Set type: metabolite
Association: protein-metabolite associations by manual literature curation
Measurement: association by literature curation

Genes (39):
CD1B, GPAA1, PIGG, PIGP, PIGL, PIGY, PIGM, PIGZ, PIGT, PIGA, PLEKHA8, PIGF, GLTP, PIGW, PIGO, NPC2, PIGN, CD1C, PIGH, GLTPD2, CD1D, GM2A, PIGQ, GBGT1, GBA2,
CPTP, PIGB, PIGU, PIGK, B3GNT5, LBP, PIGV, PIGC, PIGS, PLEKHA8P1, CD1A, CD1E, PIGX, B3GALT5

Gene set: Ganglioside GD1a (d18:1/18:1(11Z))
Link: http://www.hmdb.ca/metabolites/HMDB11796
